# regulation of neurotransmitter receptor localization to postsynaptic specialization membrane

Organism: Homo sapiens
Source: miEAA, miRPathDB GO Biological process mature

microRNAs (1):
hsa-miR-585-3p
